Organism: Homo sapiens
Source: Harmonizome dataset GO Biological Process Annotations 2023
Set type: biological process
Association: gene-biological process associations from curated gene annotations
Measurement: association by literature curation

Genes (12):
- AK1 (adenylate kinase 1)
- AK4 (adenylate kinase 4)
- AK5 (adenylate kinase 5)
- AK7 (adenylate kinase 7)
- AK8 (adenylate kinase 8)
- DCK (deoxycytidine kinase)
- ME1 (malic enzyme 1)
- NME2 (NME/NM23 nucleoside diphosphate kinase 2)
- NMNAT1 (nicotinamide nucleotide adenylyltransferase 1)
- NMNAT2 (nicotinamide nucleotide adenylyltransferase 2)
- NMNAT3 (nicotinamide nucleotide adenylyltransferase 3)
- PNP (purine nucleoside phosphorylase)

Gene list: nucleoside phosphate biosynthetic process
The chemical reactions and pathways resulting in the formation of a nucleoside phosphate. (Gene Ontology, GO_1901293)
Link: http://amigo.geneontology.org/amigo/term/GO_1901293
